# mitotic cell cycle phase transition

Organism: Bos taurus
Source: Gene Ontology annotations
Aspect: biological process
Evidence codes: IBA biological aspect of ancestor; IEA electronic annotation

The cell cycle process by which a cell commits to entering the next mitotic cell cycle phase.

Genes annotated directly (2):
- CKS1B (CDC28 protein kinase regulatory subunit 1B): involved in, IBA
- CKS2 (CDC28 protein kinase regulatory subunit 2): involved in, IBA

Genes annotated directly: involved in, IEA (5):
- CCNA2 (cyclin A2)
- CCNB1 (cyclin B1)
- CCNB2 (cyclin B2)
- CCNE1 (cyclin E1)
- LOC132345077 (G2/mitotic-specific cyclin-B1-like)

Further genes annotated to more specific terms (60):
- ACVR1B (activin A receptor type 1B)
- ANAPC2 (anaphase promoting complex subunit 2)
- ARPP19 (cAMP regulated phosphoprotein 19)
- BIRC5 (baculoviral IAP repeat containing 5)
- BRSK2 (BR serine/threonine kinase 2)
- CACUL1 (CDK2 associated cullin domain 1)
- CCNA1 (cyclin A1)
- CCNB3 (cyclin B3)
- CCND1 (cyclin D1)
- CCND2 (cyclin D2)
- CCND3 (cyclin D3)
- CCNE2 (cyclin E2)
- CCNF (cyclin F)
- CCNG1 (cyclin G1)
- CCNG2 (cyclin G2)
- CCNI2 (cyclin I family member 2)
- CCNJ (cyclin J)
- CCNO (cyclin O)
- CCNP (cyclin P)
- CDC25A (cell division cycle 25A)
- CDC25C (cell division cycle 25C)
- CDC27 (cell division cycle 27)
- CDK1 (cyclin dependent kinase 1)
- CDK10 (cyclin dependent kinase 10)
- CDK2 (cyclin dependent kinase 2)
- CDK4 (cyclin dependent kinase 4)
- CDK6 (cyclin dependent kinase 6)
- CHEK2 (checkpoint kinase 2)
- CTDP1 (CTD phosphatase subunit 1)
- E2F3 (E2F transcription factor 3)
- ENSA (endosulfine alpha)
- EPS8 (EGFR pathway substrate 8, signaling adaptor)
- FBXL15 (F-box and leucine rich repeat protein 15)
- FBXL7 (F-box and leucine rich repeat protein 7)
- FOXM1 (forkhead box M1)
- G3MX00
- HINFP (histone H4 transcription factor)
- KDM8 (lysine demethylase 8)
- LATS1 (large tumor suppressor kinase 1)
- LATS2 (large tumor suppressor kinase 2)
- MASTL (microtubule associated serine/threonine kinase like)
- MYC (MYC proto-oncogene, bHLH transcription factor)
- NEK2 (NIMA related kinase 2)
- NES (nestin)
- PIM2 (Pim-2 proto-oncogene, serine/threonine kinase)
- PLK1 (polo like kinase 1)
- POLE (DNA polymerase epsilon, catalytic subunit)
- RCC1 (regulator of chromosome condensation 1)
- RPS6KB1 (ribosomal protein S6 kinase B1)
- SKP2 (S-phase kinase associated protein 2)
- SPAST (spastin)
- SPDYA (speedy/RINGO cell cycle regulator family member A)
- TPD52L1 (TPD52 like 1)
- TRIM71 (tripartite motif containing 71)
- UBE2A (ubiquitin conjugating enzyme E2 A)
- UBE2C (ubiquitin conjugating enzyme E2 C)
- UBE2S (ubiquitin conjugating enzyme E2 S)
- USH1C (USH1 protein network component harmonin)
- USP26 (ubiquitin specific peptidase 26)
- USP37 (ubiquitin specific peptidase 37)

Identifier: GO:0044772
Parent terms: is a cell cycle phase transition; is a mitotic cell cycle process
Child terms with annotated genes: G1/S transition of mitotic cell cycle (34); G2/M transition of mitotic cell cycle (26); metaphase/anaphase transition of mitotic cell cycle (2); exit from mitosis (5)
